multicellular organism development (GO:0007275)
Homo sapiens, miEAA, GO Annotations indirect mature

microRNAs (1080):
hsa-miR-9-3p, hsa-miR-548s, hsa-miR-3663-3p, hsa-miR-525-5p, hsa-miR-20b-5p, hsa-miR-5004-3p, hsa-miR-6833-3p, hsa-miR-4716-5p, hsa-miR-4670-3p, hsa-miR-562, hsa-miR-6832-5p, hsa-miR-4707-3p, hsa-miR-6499-5p, hsa-miR-4653-5p, hsa-miR-365b-5p, hsa-miR-7106-3p, hsa-miR-6737-5p, hsa-miR-383-3p, hsa-miR-1275, hsa-miR-4666b, hsa-miR-520f-3p, hsa-miR-8068, hsa-miR-628-5p, hsa-miR-940, hsa-miR-1307-3p,
hsa-miR-6508-3p, hsa-miR-542-5p, hsa-miR-149-3p, hsa-miR-8060, hsa-miR-1468-3p, hsa-miR-3681-5p, hsa-miR-642a-5p, hsa-miR-6752-5p, hsa-miR-5690, hsa-miR-6865-3p, hsa-miR-4446-5p, hsa-miR-7158-3p, hsa-miR-6165, hsa-miR-6890-3p, hsa-miR-135a-5p, hsa-miR-216b-3p, hsa-miR-4464, hsa-miR-3199, hsa-miR-146b-5p, hsa-miR-4722-5p, hsa-miR-1285-3p, hsa-miR-302b-5p, hsa-miR-6884-3p, hsa-miR-2682-5p, hsa-miR-200c-3p,
hsa-miR-7151-5p, hsa-miR-7108-3p, hsa-miR-4538, hsa-miR-302d-3p, hsa-miR-3665, hsa-miR-4723-5p, hsa-miR-6851-5p, hsa-miR-4434, hsa-miR-147a, hsa-miR-302c-5p, hsa-miR-3200-5p, hsa-miR-323a-5p, hsa-miR-218-5p, hsa-miR-30d-5p, hsa-miR-4789-5p, hsa-miR-612, hsa-miR-3609, hsa-miR-23a-5p, hsa-miR-4774-5p, hsa-miR-615-5p, hsa-miR-4773, hsa-miR-4487, hsa-miR-6072, hsa-miR-6513-5p, hsa-miR-6736-5p,
hsa-miR-4423-3p, hsa-miR-4790-3p, hsa-miR-3928-3p, hsa-miR-4739, hsa-miR-4641, hsa-miR-101-3p, hsa-miR-3675-3p, hsa-miR-19b-3p, hsa-miR-4647, hsa-miR-4305, hsa-miR-4679, hsa-miR-4478, hsa-miR-1296-5p, hsa-miR-4513, hsa-miR-211-5p, hsa-miR-1-5p, hsa-miR-6741-3p, hsa-miR-1976, hsa-miR-3133, hsa-miR-7-1-3p, hsa-miR-6825-5p, hsa-miR-203a-3p, hsa-miR-548am-3p, hsa-miR-4257, hsa-miR-1237-3p,
hsa-miR-30c-1-3p, hsa-miR-4764-5p, hsa-miR-7106-5p, hsa-miR-3149, hsa-miR-766-5p, hsa-miR-194-3p, hsa-miR-6794-5p, hsa-miR-7162-3p, hsa-miR-6879-5p, hsa-miR-6808-5p, hsa-miR-567, hsa-miR-425-5p, hsa-miR-485-3p, hsa-miR-125b-1-3p, hsa-miR-297, hsa-miR-145-5p, hsa-miR-5187-3p, hsa-miR-328-5p, hsa-miR-371a-3p, hsa-miR-5582-5p, hsa-miR-519d-5p, hsa-miR-4328, hsa-miR-383-5p, hsa-miR-4504, hsa-miR-569,
hsa-miR-4472, hsa-miR-4638-5p, hsa-miR-6745, hsa-miR-548z, hsa-miR-4433a-3p, hsa-miR-6883-3p, hsa-miR-3152-3p, hsa-miR-219a-5p, hsa-miR-548aj-3p, hsa-miR-8075, hsa-miR-6510-5p, hsa-miR-548x-3p, hsa-miR-7843-5p, hsa-miR-5581-5p, hsa-miR-181b-3p, hsa-miR-4311, hsa-miR-4732-3p, hsa-miR-4469, hsa-miR-5701, hsa-miR-449b-5p, hsa-miR-6507-5p, hsa-miR-548ar-3p, hsa-miR-5572, hsa-miR-6868-3p, hsa-miR-6779-5p,
hsa-miR-6746-5p, hsa-miR-744-5p, hsa-miR-5090, hsa-miR-502-5p, hsa-miR-4510, hsa-miR-4685-3p, hsa-miR-548az-3p, hsa-miR-3935, hsa-miR-4677-3p, hsa-miR-802, hsa-miR-6881-3p, hsa-miR-6735-5p, hsa-miR-25-3p, hsa-miR-570-3p, hsa-miR-130a-3p, hsa-miR-92a-3p, hsa-miR-4688, hsa-miR-3941, hsa-miR-4287, hsa-miR-548ah-3p, hsa-miR-23b-5p, hsa-miR-1303, hsa-miR-520b-3p, hsa-miR-4458, hsa-miR-4763-3p,
hsa-miR-6756-3p, hsa-miR-3136-5p, hsa-miR-6738-3p, hsa-miR-759, hsa-miR-4420, hsa-miR-20b-3p, hsa-miR-4761-5p, hsa-miR-650, hsa-miR-3163, hsa-miR-1321, hsa-miR-3666, hsa-miR-6748-3p, hsa-miR-6819-5p, hsa-miR-3185, hsa-miR-6796-3p, hsa-miR-8066, hsa-miR-128-2-5p, hsa-miR-520e-3p, hsa-miR-126-3p, hsa-miR-4525, hsa-miR-519b-3p, hsa-miR-199a-3p, hsa-miR-6501-3p, hsa-miR-1295b-3p, hsa-miR-519e-5p,
hsa-miR-6720-5p, hsa-miR-361-3p, hsa-miR-330-3p, hsa-miR-200c-5p, hsa-miR-33b-5p, hsa-miR-450a-2-3p, hsa-miR-188-3p, hsa-miR-520c-3p, hsa-miR-4426, hsa-miR-8078, hsa-miR-4649-3p, hsa-miR-4447, hsa-miR-6888-5p, hsa-miR-371a-5p, hsa-miR-4475, hsa-miR-29b-3p, hsa-miR-8485, hsa-miR-6514-3p, hsa-miR-4531, hsa-miR-365a-5p, hsa-miR-6780b-3p, hsa-miR-4509, hsa-miR-197-3p, hsa-miR-6877-5p, hsa-miR-6873-5p,
hsa-miR-6835-3p, hsa-miR-223-3p, hsa-miR-2861, hsa-miR-4687-5p, hsa-miR-4284, hsa-miR-4650-5p, hsa-miR-1244, hsa-miR-3620-3p, hsa-miR-4314, hsa-miR-4712-3p, hsa-miR-30e-5p, hsa-miR-301b-5p, hsa-miR-125b-5p, hsa-miR-6749-3p, hsa-miR-6835-5p, hsa-miR-506-5p, hsa-miR-6757-5p, hsa-miR-33a-3p, hsa-miR-454-5p, hsa-miR-4252, hsa-miR-6768-5p, hsa-miR-5698, hsa-miR-224-3p, hsa-miR-6741-5p, hsa-miR-4719,
hsa-miR-548n, hsa-miR-125b-2-3p, hsa-miR-3916, hsa-miR-4704-3p, hsa-miR-194-5p, hsa-miR-377-3p, hsa-miR-20a-5p, hsa-miR-148a-3p, hsa-miR-6885-5p, hsa-miR-6847-5p, hsa-miR-3191-5p, hsa-miR-6766-5p, hsa-miR-6840-3p, hsa-miR-7152-5p, hsa-miR-1281, hsa-miR-6739-5p, hsa-miR-4529-5p, hsa-miR-2392, hsa-miR-2681-3p, hsa-miR-3934-5p, hsa-miR-6770-5p, hsa-miR-6871-3p, hsa-miR-4303, hsa-miR-30c-5p, hsa-miR-6762-3p,
hsa-miR-6792-3p, hsa-miR-6760-5p, hsa-miR-548e-3p, hsa-miR-203b-3p, hsa-miR-6795-3p, hsa-miR-149-5p, hsa-miR-6817-3p, hsa-miR-3613-3p, hsa-miR-513b-5p, hsa-miR-3617-3p, hsa-miR-10a-5p, hsa-miR-4698, hsa-miR-105-5p, hsa-miR-100-5p, hsa-miR-129-1-3p, hsa-miR-627-3p, hsa-miR-22-3p, hsa-miR-139-3p, hsa-miR-558, hsa-miR-548aa, hsa-miR-4704-5p, hsa-miR-363-5p, hsa-miR-486-5p, hsa-miR-329-5p, hsa-miR-4297,
hsa-miR-6089, hsa-miR-5580-5p, hsa-miR-7856-5p, hsa-miR-583, hsa-miR-1207-3p, hsa-miR-16-5p, hsa-miR-192-5p, hsa-miR-6780a-3p, hsa-miR-4799-5p, hsa-miR-665, hsa-miR-4508, hsa-miR-4486, hsa-miR-4516, hsa-miR-552-3p, hsa-miR-4526, hsa-miR-6124, hsa-let-7e-5p, hsa-miR-377-5p, hsa-miR-3125, hsa-miR-6876-5p, hsa-miR-3605-5p, hsa-miR-373-3p, hsa-miR-524-5p, hsa-miR-6778-3p, hsa-miR-4635,
hsa-miR-6506-5p, hsa-miR-7975, hsa-miR-137-3p, hsa-miR-518c-3p, hsa-miR-182-5p, hsa-miR-3178, hsa-miR-3119, hsa-miR-411-5p, hsa-miR-6887-3p, hsa-miR-3679-3p, hsa-miR-16-1-3p, hsa-miR-6842-5p, hsa-miR-619-5p, hsa-miR-2277-3p, hsa-miR-515-3p, hsa-miR-26b-5p, hsa-miR-608, hsa-miR-5586-3p, hsa-miR-7978, hsa-miR-4637, hsa-miR-7853-5p, hsa-miR-6878-5p, hsa-miR-301a-3p, hsa-miR-432-3p, hsa-miR-3190-5p,
hsa-miR-6798-5p, hsa-miR-31-5p, hsa-miR-1277-5p, hsa-miR-4485-5p, hsa-miR-211-3p, hsa-miR-597-5p, hsa-miR-193a-3p, hsa-miR-548ac, hsa-miR-548f-3p, hsa-miR-3074-5p, hsa-miR-4727-5p, hsa-miR-8064, hsa-miR-4755-5p, hsa-miR-3675-5p, hsa-miR-378g, hsa-miR-6758-5p, hsa-miR-6803-5p, hsa-miR-122-3p, hsa-miR-1249-5p, hsa-miR-1915-5p, hsa-miR-342-3p, hsa-miR-6769b-3p, hsa-miR-548a-3p, hsa-miR-4665-5p, hsa-miR-6804-5p,
hsa-miR-186-5p, hsa-miR-3689d, hsa-miR-6832-3p, hsa-miR-4732-5p, hsa-miR-6826-3p, hsa-miR-490-3p, hsa-miR-4695-5p, hsa-miR-3127-3p, hsa-miR-4790-5p, hsa-miR-6084, hsa-miR-6765-5p, hsa-miR-877-3p, hsa-miR-4433a-5p, hsa-miR-6831-5p, hsa-miR-4667-3p, hsa-miR-3127-5p, hsa-miR-588, hsa-miR-4722-3p, hsa-miR-454-3p, hsa-miR-22-5p, hsa-miR-6812-5p, hsa-miR-5588-3p, hsa-miR-2467-3p, hsa-miR-196a-5p, hsa-miR-375-3p,
hsa-miR-4714-3p, hsa-miR-3187-3p, hsa-miR-335-5p, hsa-miR-4539, hsa-miR-4506, hsa-miR-153-5p, hsa-miR-3122, hsa-miR-5011-5p, hsa-miR-129-5p, hsa-miR-7151-3p, hsa-miR-1182, hsa-miR-4743-3p, hsa-miR-93-3p, hsa-miR-1238-3p, hsa-miR-7156-5p, hsa-miR-5006-3p, hsa-miR-10b-3p, hsa-miR-4260, hsa-miR-208a-5p, hsa-miR-663a, hsa-miR-6875-3p, hsa-miR-7976, hsa-miR-384, hsa-miR-301b-3p, hsa-miR-340-5p,
hsa-miR-630, hsa-miR-6872-3p, hsa-miR-5684, hsa-miR-6133, hsa-miR-507, hsa-miR-3165, hsa-miR-6730-3p, hsa-miR-518c-5p, hsa-miR-8071, hsa-miR-1266-3p, hsa-miR-520a-3p, hsa-miR-4295, hsa-miR-497-5p, hsa-miR-30b-3p, hsa-miR-5008-5p, hsa-miR-19b-1-5p, hsa-miR-181a-5p, hsa-miR-18a-3p, hsa-miR-4684-5p, hsa-miR-4659a-3p, hsa-miR-3714, hsa-miR-548h-3p, hsa-miR-200b-3p, hsa-miR-128-1-5p, hsa-miR-6818-3p,
hsa-miR-6838-5p, hsa-miR-6797-5p, hsa-miR-4728-5p, hsa-miR-518f-3p, hsa-miR-128-3p, hsa-miR-1203, hsa-miR-6127, hsa-miR-559, hsa-miR-518b, hsa-miR-4533, hsa-miR-486-3p, hsa-miR-570-5p, hsa-miR-4326, hsa-miR-522-3p, hsa-miR-7111-3p, hsa-miR-3153, hsa-miR-633, hsa-miR-4671-3p, hsa-miR-6795-5p, hsa-miR-144-5p, hsa-miR-150-3p, hsa-miR-6824-3p, hsa-miR-450a-1-3p, hsa-miR-1185-5p, hsa-miR-4483,
hsa-miR-1255b-5p, hsa-miR-150-5p, hsa-miR-3924, hsa-miR-5011-3p, hsa-miR-27a-5p, hsa-miR-185-5p, hsa-miR-1226-3p, hsa-miR-6748-5p, hsa-miR-4650-3p, hsa-miR-451a, hsa-miR-4662b, hsa-miR-99a-5p, hsa-miR-548ap-3p, hsa-miR-6515-5p, hsa-miR-6855-3p, hsa-miR-888-5p, hsa-miR-498-5p, hsa-miR-29a-3p, hsa-miR-6834-5p, hsa-miR-3148, hsa-miR-138-5p, hsa-miR-376a-3p, hsa-miR-887-5p, hsa-miR-6511a-5p, hsa-miR-4744,
hsa-miR-6499-3p, hsa-miR-1251-5p, hsa-miR-4639-3p, hsa-miR-143-3p, hsa-miR-4651, hsa-miR-3176, hsa-miR-6892-3p, hsa-miR-15b-3p, hsa-miR-532-3p, hsa-miR-6512-3p, hsa-miR-7161-3p, hsa-miR-6845-5p, hsa-miR-4800-5p, hsa-miR-548u, hsa-miR-3195, hsa-miR-372-3p, hsa-miR-487a-5p, hsa-miR-4433b-5p, hsa-let-7d-5p, hsa-miR-4664-5p, hsa-miR-4677-5p, hsa-miR-202-3p, hsa-miR-6849-5p, hsa-miR-4457, hsa-miR-92a-2-5p,
hsa-miR-4726-5p, hsa-miR-541-3p, hsa-miR-6861-3p, hsa-miR-617, hsa-miR-548g-3p, hsa-miR-193a-5p, hsa-miR-449c-5p, hsa-miR-3689a-5p, hsa-miR-6858-3p, hsa-miR-526b-5p, hsa-miR-31-3p, hsa-miR-7977, hsa-miR-4456, hsa-miR-4735-5p, hsa-miR-6731-5p, hsa-miR-345-5p, hsa-miR-4474-5p, hsa-miR-615-3p, hsa-miR-6747-5p, hsa-miR-605-3p, hsa-miR-7157-5p, hsa-miR-329-3p, hsa-miR-1199-5p, hsa-miR-362-3p, hsa-miR-892c-5p,
hsa-miR-592, hsa-miR-6779-3p, hsa-miR-421, hsa-miR-145-3p, hsa-miR-548ai, hsa-miR-6762-5p, hsa-miR-4645-5p, hsa-miR-580-5p, hsa-miR-193b-5p, hsa-miR-3183, hsa-miR-4673, hsa-miR-376c-5p, hsa-miR-510-5p, hsa-miR-8052, hsa-miR-6891-3p, hsa-miR-7845-5p, hsa-miR-30b-5p, hsa-miR-6873-3p, hsa-miR-548at-3p, hsa-miR-4445-5p, hsa-miR-6502-3p, hsa-miR-4748, hsa-miR-7161-5p, hsa-miR-557, hsa-miR-4500,
hsa-miR-646, hsa-miR-124-3p, hsa-let-7c-5p, hsa-miR-125a-3p, hsa-miR-6778-5p, hsa-miR-634, hsa-miR-10b-5p, hsa-miR-548at-5p, hsa-miR-618, hsa-miR-6747-3p, hsa-miR-34a-3p, hsa-miR-4775, hsa-miR-6847-3p, hsa-miR-6885-3p, hsa-miR-504-3p, hsa-miR-3612, hsa-miR-6859-5p, hsa-miR-6085, hsa-miR-3180-5p, hsa-miR-224-5p, hsa-miR-4768-5p, hsa-miR-548as-3p, hsa-miR-8063, hsa-miR-3681-3p, hsa-miR-542-3p,
hsa-miR-6796-5p, hsa-miR-296-3p, hsa-miR-3116, hsa-miR-6739-3p, hsa-miR-15a-5p, hsa-miR-922, hsa-miR-8085, hsa-miR-409-3p, hsa-miR-466, hsa-miR-4795-3p, hsa-miR-519c-3p, hsa-miR-5196-5p, hsa-miR-410-3p, hsa-miR-6862-5p, hsa-miR-6129, hsa-miR-1262, hsa-miR-4680-3p, hsa-miR-539-5p, hsa-miR-3691-5p, hsa-miR-548c-3p, hsa-miR-5681a, hsa-miR-590-3p, hsa-miR-1207-5p, hsa-miR-6771-3p, hsa-miR-1908-5p,
hsa-miR-5003-3p, hsa-miR-653-3p, hsa-miR-214-3p, hsa-miR-1910-3p, hsa-miR-487b-5p, hsa-miR-6844, hsa-miR-6774-5p, hsa-miR-3918, hsa-miR-29c-3p, hsa-miR-6734-5p, hsa-miR-4421, hsa-miR-5584-5p, hsa-miR-6744-3p, hsa-miR-98-5p, hsa-miR-199a-5p, hsa-miR-4701-5p, hsa-miR-4781-3p, hsa-miR-629-3p, hsa-miR-942-5p, hsa-miR-520d-5p, hsa-miR-645, hsa-miR-885-5p, hsa-miR-4757-5p, hsa-miR-5189-3p, hsa-miR-625-5p,
hsa-miR-885-3p, hsa-miR-520f-5p, hsa-miR-761, hsa-miR-7112-5p, hsa-miR-4524b-3p, hsa-miR-8056, hsa-miR-3922-3p, hsa-miR-6874-5p, hsa-miR-7705, hsa-miR-3140-3p, hsa-miR-6811-3p, hsa-miR-494-3p, hsa-miR-3124-3p, hsa-miR-4756-5p, hsa-miR-7155-5p, hsa-miR-1909-3p, hsa-miR-193b-3p, hsa-miR-8077, hsa-miR-181c-5p, hsa-miR-6789-5p, hsa-miR-7854-3p, hsa-miR-3926, hsa-miR-670-3p, hsa-miR-302a-3p, hsa-miR-4535,
hsa-miR-2276-3p, hsa-miR-152-3p, hsa-miR-4310, hsa-miR-7109-3p, hsa-miR-423-3p, hsa-miR-323b-3p, hsa-miR-876-3p, hsa-miR-4691-3p, hsa-miR-1827, hsa-miR-23b-3p, hsa-miR-4752, hsa-miR-23a-3p, hsa-miR-582-5p, hsa-miR-6887-5p, hsa-miR-658, hsa-miR-204-5p, hsa-miR-4652-3p, hsa-miR-6759-3p, hsa-miR-155-3p, hsa-miR-4708-3p, hsa-miR-6516-5p, hsa-miR-492, hsa-miR-6875-5p, hsa-miR-1276, hsa-miR-877-5p,
hsa-miR-301a-5p, hsa-miR-4315, hsa-miR-1236-3p, hsa-miR-506-3p, hsa-miR-578, hsa-miR-6750-3p, hsa-miR-519e-3p, hsa-miR-4427, hsa-miR-133a-3p, hsa-miR-3160-3p, hsa-miR-581, hsa-miR-449a, hsa-miR-6813-5p, hsa-miR-6809-3p, hsa-miR-4747-5p, hsa-miR-3151-5p, hsa-miR-675-3p, hsa-miR-15b-5p, hsa-miR-3915, hsa-miR-7847-3p, hsa-miR-215-5p, hsa-miR-192-3p, hsa-miR-509-3p, hsa-miR-6081, hsa-miR-140-5p,
hsa-miR-4473, hsa-miR-4436a, hsa-miR-656-3p, hsa-miR-6722-3p, hsa-miR-3679-5p, hsa-miR-326, hsa-miR-367-5p, hsa-miR-338-3p, hsa-miR-548ah-5p, hsa-miR-371b-3p, hsa-miR-455-3p, hsa-miR-548j-3p, hsa-miR-19a-3p, hsa-miR-6857-3p, hsa-miR-574-3p, hsa-miR-577, hsa-miR-6760-3p, hsa-miR-4436b-3p, hsa-miR-302a-5p, hsa-miR-5693, hsa-miR-873-5p, hsa-miR-4530, hsa-miR-1228-3p, hsa-miR-6749-5p, hsa-miR-3667-3p,
hsa-miR-5187-5p, hsa-miR-548ae-3p, hsa-miR-3689f, hsa-miR-33b-3p, hsa-miR-4503, hsa-miR-6754-5p, hsa-miR-3662, hsa-miR-495-5p, hsa-miR-4455, hsa-miR-5695, hsa-miR-6130, hsa-miR-4655-5p, hsa-miR-511-3p, hsa-miR-222-3p, hsa-miR-302f, hsa-miR-34b-3p, hsa-miR-1-3p, hsa-miR-4723-3p, hsa-miR-339-5p, hsa-miR-6132, hsa-let-7g-5p, hsa-miR-4264, hsa-miR-3197, hsa-miR-520d-3p, hsa-miR-517-5p,
hsa-miR-6756-5p, hsa-miR-548d-3p, hsa-miR-4740-3p, hsa-miR-519a-3p, hsa-miR-7113-3p, hsa-miR-6867-5p, hsa-miR-4662a-5p, hsa-miR-4491, hsa-miR-6740-5p, hsa-miR-7855-5p, hsa-miR-1227-5p, hsa-miR-4797-3p, hsa-miR-302e, hsa-miR-3689a-3p, hsa-miR-7515, hsa-miR-4632-5p, hsa-miR-133a-5p, hsa-miR-139-5p, hsa-miR-6742-5p, hsa-miR-545-5p, hsa-miR-6743-5p, hsa-miR-6775-5p, hsa-miR-217-5p, hsa-miR-1252-5p, hsa-miR-4512,
hsa-miR-433-3p, hsa-miR-6849-3p, hsa-miR-4644, hsa-miR-520a-5p, hsa-miR-6807-5p, hsa-miR-4435, hsa-miR-6792-5p, hsa-miR-198, hsa-miR-124-5p, hsa-miR-6733-5p, hsa-miR-548ay-3p, hsa-miR-200a-3p, hsa-miR-30c-2-3p, hsa-miR-5189-5p, hsa-miR-378a-3p, hsa-miR-214-5p, hsa-miR-5703, hsa-miR-302d-5p, hsa-miR-1288-5p, hsa-miR-484, hsa-miR-3910, hsa-miR-7704, hsa-miR-3646, hsa-miR-320a-3p, hsa-miR-3913-5p,
hsa-miR-27b-3p, hsa-miR-6784-3p, hsa-miR-4524a-3p, hsa-miR-152-5p, hsa-miR-551b-5p, hsa-miR-296-5p, hsa-miR-5010-3p, hsa-miR-4306, hsa-miR-3689e, hsa-miR-503-5p, hsa-miR-7109-5p, hsa-miR-448, hsa-miR-518a-3p, hsa-miR-6785-5p, hsa-miR-34a-5p, hsa-miR-4643, hsa-miR-122-5p, hsa-miR-4253, hsa-miR-6818-5p, hsa-miR-24-3p, hsa-miR-3689b-3p, hsa-let-7b-5p, hsa-miR-4789-3p, hsa-miR-431-5p, hsa-miR-1233-5p,
hsa-miR-548ag, hsa-miR-302c-3p, hsa-miR-4766-5p, hsa-miR-5088-3p, hsa-miR-219a-2-3p, hsa-miR-5000-3p, hsa-miR-1208, hsa-miR-133b, hsa-miR-544a, hsa-miR-4439, hsa-miR-548ba, hsa-miR-208b-5p, hsa-miR-5582-3p, hsa-miR-548bb-3p, hsa-miR-4640-5p, hsa-miR-6727-3p, hsa-miR-183-3p, hsa-miR-767-5p, hsa-miR-518e-3p, hsa-miR-548t-5p, hsa-miR-412-3p, hsa-miR-4537, hsa-miR-548t-3p, hsa-miR-6764-3p, hsa-miR-132-3p,
hsa-miR-6751-3p, hsa-miR-6761-5p, hsa-miR-6734-3p, hsa-miR-1255a, hsa-miR-143-5p, hsa-miR-331-3p, hsa-miR-3065-3p, hsa-miR-99b-5p, hsa-miR-1271-5p, hsa-miR-515-5p, hsa-miR-593-3p, hsa-miR-125a-5p, hsa-miR-6856-5p, hsa-miR-3619-5p, hsa-miR-1286, hsa-let-7f-5p, hsa-miR-1226-5p, hsa-miR-6727-5p, hsa-miR-875-5p, hsa-miR-635, hsa-miR-2113, hsa-miR-5089-5p, hsa-miR-3927-3p, hsa-miR-574-5p, hsa-miR-342-5p,
hsa-miR-300, hsa-miR-4755-3p, hsa-miR-1253, hsa-miR-548aq-3p, hsa-miR-7110-5p, hsa-miR-298, hsa-miR-34b-5p, hsa-miR-4668-5p, hsa-let-7a-2-3p, hsa-miR-3945, hsa-miR-3126-5p, hsa-miR-888-3p, hsa-miR-5192, hsa-miR-6893-5p, hsa-miR-4663, hsa-miR-1293, hsa-miR-1183, hsa-miR-3175, hsa-miR-1910-5p, hsa-miR-96-5p, hsa-miR-6134, hsa-miR-3663-5p, hsa-miR-4279, hsa-miR-1470, hsa-miR-6780a-5p,
hsa-miR-5003-5p, hsa-miR-4776-3p, hsa-miR-6781-5p, hsa-miR-4659b-3p, hsa-miR-5571-5p, hsa-miR-183-5p, hsa-miR-6732-3p, hsa-miR-580-3p, hsa-miR-450b-5p, hsa-miR-3689c, hsa-miR-4490, hsa-miR-561-5p, hsa-miR-4786-5p, hsa-miR-4438, hsa-miR-17-3p, hsa-miR-4701-3p, hsa-miR-2114-5p, hsa-miR-6836-5p, hsa-miR-1193, hsa-miR-4511, hsa-miR-512-5p, hsa-miR-27a-3p, hsa-miR-4273, hsa-miR-4453, hsa-miR-3689b-5p,
hsa-miR-134-5p, hsa-miR-6735-3p, hsa-miR-603, hsa-miR-488-5p, hsa-miR-2053, hsa-miR-3187-5p, hsa-miR-6810-3p, hsa-miR-1260b, hsa-miR-376c-3p, hsa-miR-587, hsa-let-7a-5p, hsa-miR-6131, hsa-miR-764, hsa-let-7g-3p, hsa-miR-3660, hsa-miR-424-5p, hsa-miR-5010-5p, hsa-miR-4683, hsa-miR-4716-3p, hsa-miR-6880-5p, hsa-miR-6794-3p, hsa-miR-3919, hsa-miR-146a-5p, hsa-miR-4476, hsa-miR-6721-5p,
hsa-miR-6862-3p, hsa-miR-4676-5p, hsa-miR-144-3p, hsa-miR-6515-3p, hsa-miR-548e-5p, hsa-miR-6845-3p, hsa-miR-4713-5p, hsa-miR-181b-5p, hsa-miR-129-2-3p, hsa-miR-6867-3p, hsa-miR-6787-5p, hsa-miR-6086, hsa-miR-6720-3p, hsa-miR-190a-3p, hsa-miR-5001-3p, hsa-miR-33a-5p, hsa-miR-2276-5p, hsa-miR-6883-5p, hsa-miR-6751-5p, hsa-miR-548q, hsa-miR-483-5p, hsa-miR-4691-5p, hsa-miR-324-3p, hsa-miR-181b-2-3p, hsa-miR-6895-3p,
hsa-miR-593-5p, hsa-miR-6878-3p, hsa-miR-1197, hsa-miR-491-5p, hsa-miR-4646-3p, hsa-miR-1323, hsa-miR-3202, hsa-miR-4657, hsa-miR-21-5p, hsa-miR-943, hsa-miR-5699-3p, hsa-miR-155-5p, hsa-let-7i-5p, hsa-miR-4772-3p, hsa-miR-6895-5p, hsa-miR-25-5p, hsa-miR-34c-5p, hsa-miR-6884-5p, hsa-miR-573, hsa-miR-221-3p, hsa-miR-3929, hsa-miR-1296-3p, hsa-miR-2116-5p, hsa-miR-1257, hsa-miR-27b-5p,
hsa-miR-1273h-5p, hsa-miR-548az-5p, hsa-miR-7110-3p, hsa-miR-4441, hsa-miR-216a-3p, hsa-miR-140-3p, hsa-miR-765, hsa-miR-7-5p, hsa-miR-6799-5p, hsa-miR-206, hsa-miR-549a-3p, hsa-miR-575, hsa-miR-205-5p, hsa-miR-3680-3p, hsa-miR-376b-5p, hsa-miR-30a-5p, hsa-miR-518d-3p, hsa-miR-130b-3p, hsa-miR-302b-3p, hsa-miR-6788-5p, hsa-miR-6870-5p, hsa-miR-3622b-5p, hsa-miR-148b-3p, hsa-miR-4270, hsa-miR-141-3p,
hsa-miR-4452, hsa-miR-199b-5p, hsa-miR-195-5p, hsa-miR-7160-5p, hsa-miR-1304-3p, hsa-miR-6801-3p, hsa-miR-935, hsa-miR-223-5p, hsa-miR-4731-5p, hsa-miR-1913, hsa-miR-4710, hsa-miR-9-5p, hsa-miR-4767, hsa-miR-4780, hsa-miR-623, hsa-miR-146a-3p, hsa-miR-1294, hsa-miR-151a-3p, hsa-miR-485-5p, hsa-miR-659-5p, hsa-miR-6860, hsa-miR-4742-3p, hsa-miR-624-3p, hsa-miR-4693-3p, hsa-miR-323b-5p,
hsa-miR-3921, hsa-miR-4299, hsa-miR-1250-3p, hsa-miR-4307, hsa-miR-7111-5p
